# GO0005007 fibroblast growth factor activated receptor activity

Organism: Homo sapiens
Source: miEAA, miRWalk GO mature

microRNAs (18):
hsa-miR-133b hsa-miR-1-3p hsa-miR-100-5p hsa-miR-10a-5p hsa-miR-26b-5p hsa-let-7b-5p hsa-miR-335-5p hsa-miR-16-5p hsa-miR-186-5p hsa-miR-296-3p hsa-miR-124-3p hsa-miR-125b-5p hsa-miR-210-3p hsa-miR-744-5p hsa-miR-424-5p hsa-miR-181b-5p hsa-miR-19b-1-5p hsa-miR-99a-5p
